# Axial dystonia

Organism: Homo sapiens
Source: Human Phenotype Ontology gene annotations

A type of dystonia that affects the midline muscles, i.e., the chest, abdominal, and back muscles.

Genes with this phenotype in their diseases (28):
- ERLIN1 (ER lipid raft associated 1): Juvenile amyotrophic lateral sclerosis (ORPHA:300605, occasional)
- GNAL (G protein subunit alpha L): Autosomal dominant focal dystonia, DYT25 type (ORPHA:329466, frequent)
- MECR (mitochondrial trans-2-enoyl-CoA reductase): MEPAN syndrome (ORPHA:508093, occasional)
- SPTLC1 (serine palmitoyltransferase long chain base subunit 1): Juvenile amyotrophic lateral sclerosis (ORPHA:300605, occasional)
- COL6A3 (collagen type VI alpha 3 chain): Primary dystonia, DYT27 type (ORPHA:464440, frequent)
- TARDBP (TAR DNA binding protein): Juvenile amyotrophic lateral sclerosis (ORPHA:300605, occasional)
- SYNE1 (spectrin repeat containing nuclear envelope protein 1): Juvenile amyotrophic lateral sclerosis (ORPHA:300605, occasional)
- ALS2 (alsin Rho guanine nucleotide exchange factor ALS2): Juvenile amyotrophic lateral sclerosis (ORPHA:300605, occasional)
- PLA2G6 (phospholipase A2 group VI): autosomal recessive Parkinson disease 14 (OMIM:612953, 1/2)
- ELFN1 (extracellular leucine rich repeat and fibronectin type III domain containing 1): Dursun-Ozgul neurodevelopmental syndrome (OMIM:621344, 1/1)
- HPDL (4-hydroxyphenylpyruvate dioxygenase like): neurodevelopmental disorder with progressive spasticity and brain white matter abnormalities (OMIM:619026, 2/12)
- SORD (sorbitol dehydrogenase): Juvenile amyotrophic lateral sclerosis (ORPHA:300605, occasional)
- ATP13A2 (ATPase cation transporting 13A2): Juvenile amyotrophic lateral sclerosis (ORPHA:300605, occasional)
- GNE (glucosamine (UDP-N-acetyl)-2-epimerase/N-acetylmannosamine kinase): Juvenile amyotrophic lateral sclerosis (ORPHA:300605, occasional)
- MAPT (microtubule associated protein tau): supranuclear palsy, progressive, 1 (OMIM:601104); Classic progressive supranuclear palsy syndrome (ORPHA:240071, frequent)
- UBQLN2 (ubiquilin 2): Juvenile amyotrophic lateral sclerosis (ORPHA:300605, occasional)
- FUS (FUS DNA/RNA binding protein): Juvenile amyotrophic lateral sclerosis (ORPHA:300605, occasional)
- SPTLC2 (serine palmitoyltransferase long chain base subunit 2): Juvenile amyotrophic lateral sclerosis (ORPHA:300605, occasional)
- EIF2AK2 (eukaryotic translation initiation factor 2 alpha kinase 2): dystonia 33 (OMIM:619687, 3/12)
- PPP2R2B (protein phosphatase 2 regulatory subunit Bbeta): spinocerebellar ataxia type 12 (OMIM:604326)
- ATP5F1B (ATP synthase F1 subunit beta): Dystonia 38, susceptibility to (OMIM:621502, 3/3)
- SPG11 (SPG11 vesicle trafficking associated, spatacsin): Juvenile amyotrophic lateral sclerosis (ORPHA:300605, occasional)
- SGCE (sarcoglycan epsilon): myoclonic dystonia 11 (OMIM:159900, 1/4)
- COQ2 (coenzyme Q2, polyprenyltransferase): Multiple system atrophy, cerebellar type (ORPHA:227510, frequent); Multiple system atrophy, parkinsonian type (ORPHA:98933, frequent)
- TRMT2B (tRNA methyltransferase 2B): Juvenile amyotrophic lateral sclerosis (ORPHA:300605, occasional)
- NDUFS3 (NADH:ubiquinone oxidoreductase core subunit S3): mitochondrial complex I deficiency, nuclear type 8 (OMIM:618230, 1/1)
- SIGMAR1 (sigma receptor chaperone 1): Juvenile amyotrophic lateral sclerosis (ORPHA:300605, occasional)
- CIZ1 (CDKN1A interacting zinc finger protein 1): Adult-onset cervical dystonia, DYT23 type (ORPHA:420492, frequent)

Identifier: HP:0002530
Synonyms: Truncal dystonia
Parent terms: is a Dystonia
